Organism: Bos taurus
Source: Gene Ontology annotations
Aspect: biological process
Evidence codes: IBA biological aspect of ancestor; IEA electronic annotation; ISS sequence or structural similarity

Genes annotated directly (3):
- ANGPT1 (angiopoietin 1): involved in, IEA; IBA
- ANGPT2 (angiopoietin 2): involved in, IBA
- TEK (TEK receptor tyrosine kinase): involved in, ISS

GO term: Tie signaling pathway
The series of molecular signals initiated by an angiopoietin binding to the Tie receptor, and ending with the regulation of a downstream cellular process, e.g. transcription.
Identifier: GO:0048014
Synonyms: Tek receptor signaling; Tie receptor signaling pathway; Tie receptor signalling pathway
Parent terms: is a cell surface receptor protein tyrosine kinase signaling pathway
